secondary growth
Arabidopsis thaliana, Gene Ontology annotations

Lateral growth of a plant axis (shoot axis or root) that is an increase in thickness resulting from formation of secondary vascular tissues by the vascular cambium.

Identifier: GO:0080117
Synonyms: cambial secondary growth
Parent terms: is a lateral growth
Aspect: biological process
Evidence codes: IBA biological aspect of ancestor; IEA electronic annotation; IGI genetic interaction; IMP mutant phenotype

Genes annotated directly (6):
- ASL9 (ASYMMETRIC LEAVES 2-like 9): involved in, IMP PMID:34129827
- CKI1: involved in, IMP PMID:19622803; IBA
- HK2 (histidine kinase 2): involved in, IMP PMID:19622803; IEA
- HK3 (histidine kinase 3): involved in, IMP PMID:19622803; IEA
- IPT1 (isopentenyltransferase 1): acts upstream of or within, IGI with IPT1, IPT7, AGI_LocusCode:AT3G63100, IPT5 PMID:19074290
- LBD4 (LOB domain-containing protein 4): involved in, IMP PMID:34129827
